Organism: Homo sapiens
Source: Harmonizome
Protein domains predicted for gene products based on sequence similarity to known domain signatures

## HAUS augmin-like complex subunit 2, metazoa
Genes: HAUS2

## Peroxisome proliferator-activated receptor gamma, N-terminal
Genes: PPARG

## FeS cluster biogenesis
Genes: ISCA1, ISCA2

## Pyrimidine-nucleoside phosphorylase, conserved site
Genes: TYMP

## Electron transfer flavoprotein, beta subunit
Genes: ETFB

## Wiscott-Aldrich syndrome protein, C-terminal
Genes: WAS, WASL

## DNA methylase, C-5 cytosine-specific, active site
Genes: DNMT1, DNMT3A, DNMT3B, TRDMT1

## Transmembrane protein 179B
Genes: TMEM179B

## NADH dehydrogenase [ubiquinone] (complex I), alpha subcomplex, subunit 8
Genes: NDUFA8

## Mediator complex, subunit Med29, metazoa
Genes: MED29

## Mediator complex, subunit Med25, PTOV activation and synapsin 2
Genes: MED25, PTOV1

## Inhibitor of CDK interacting with cyclin A1
Genes: INCA1

## CD3 protein, epsilon/gamma/delta subunit
Genes: CD3D, CD3E, CD3G

## Kinase phosphorylation domain
Genes: C1orf35

## GPI inositol-deacylase PGAP1-like
Genes: PGAP1, SERAC1

## Visinin-like protein 3
Genes: HPCAL1

## Exosome complex component CSL4
Genes: EXOSC1

## Amyloidogenic glycoprotein, intracellular domain, conserved site
Genes: APLP1, APLP2, APP

## RDM domain, Ret finger protein-like
Genes: RFPL1, RFPL2, RFPL3, RFPL4A, RFPL4AL1

## Growth arrest-specific protein 8
Genes: DRC4

## Malate dehydrogenase, NAD-dependent, cytosolic
Genes: MDH1

## Thymidylate synthase, active site
Genes: TYMS

## Autism susceptibility gene 2 protein
Genes: AUTS2, FBRS, FBRSL1

## Polynucleotide kinase 3-phosphatase, metazoan
Genes: PNKP

## 1-phosphatidylinositol 4,5-bisphosphate phosphodiesterase beta-3
Genes: PLCB3

## Tumor protein p53-inducible protein 11
Genes: TP53I11

## NAD(P)H-quinone oxidoreductase subunit D/H
Genes: NDUFS2

## Alpha-(1,6)-fucosyltransferase, eukaryotic type
Genes: FUT8

## Glycoside hydrolase, family 23
Genes: LYG1, LYG2

## AICAR transformylase domain
Genes: ATIC


Collection: InterPro Predicted Protein Domain Annotations
